Gene list: Myoclonic Epilepsy, Juvenile
Organism: Homo sapiens
Source: Harmonizome dataset CTD Gene-Disease Associations
Set type: disease
Association: gene-disease associations by manual literature curation
Measurement: association by literature curation
Link: http://ctdbase.org/detail.go?type=disease&acc=MESH:D020190

Genes (8):
- EFHC1 (EF-hand domain containing 1)
- EJM3 (Epilepsy, juvenile myoclonic 3)
- EJM2 (epilepsy, juvenile myoclonic 2)
- EJM4 (Myoclonic epilepsy, juvenile, 4)
- CLCN2 (chloride voltage-gated channel 2)
- CACNB4 (calcium voltage-gated channel auxiliary subunit beta 4)
- GABRA1 (gamma-aminobutyric acid type A receptor subunit alpha1)
- JRK (Jrk helix-turn-helix protein)
